# lissencephaly 1

Organism: Mus musculus
Source: Alliance of Genome Resources disease annotations
Evidence codes: IEA electronic annotation

A lissencephaly characterized by an abnormally thick cortex, reduced or abnormal lamination, and diffuse neuronal heterotopia that has material basis in heterozygous mutation in the PAFAH1B1 gene on chromosome 17p13.3.

Associated genes (1):
- Pafah1b1 (platelet-activating factor acetylhydrolase, isoform 1b, subunit 1): implicated via orthology, IEA based on PAFAH1B1 (Hsa)

Identifier: DOID:0112237
Synonyms: ILS; LIS1; LISSENCEPHALY, CLASSIC; LISSENCEPHALY DUE TO LIS1 MUTATION; LISSENCEPHALY SEQUENCE, ISOLATED; PAFAH1B1-related lissencephaly
Parent terms: is a lissencephaly; is a autosomal dominant disease
